negative regulation of activation-induced cell death of T cells
Homo sapiens, Gene Ontology annotations

Any process that stops, prevents, or reduces the frequency, rate or extent of activation-induced cell death of T cells.

Identifier: GO:0070236
Synonyms: down regulation of activation-induced cell death of T cells; down-regulation of activation-induced cell death of T cells; downregulation of activation-induced cell death of T cells; negative regulation of activation-induced cell death of T lymphocytes; negative regulation of activation-induced cell death of T-cells; negative regulation of activation-induced cell death of T-lymphocytes
Parent terms: is a negative regulation of immune system process; is a negative regulation of T cell apoptotic process; is a regulation of activation-induced cell death of T cells
Regulates: negatively regulates activation-induced cell death of T cells
Aspect: biological process
Evidence codes: IBA biological aspect of ancestor; IEA electronic annotation; ISS sequence or structural similarity

Genes annotated directly (2):
- FADD (Fas associated via death domain): involved in, ISS; IEA
- TSC22D3 (TSC22 domain family member 3): involved in, IBA
